Gene list: axial mesoderm development (GO:0048318)
Species: Danio rerio
Database: FishEnrichr library GO Biological Process GeneRIF Predicted zscore
Set type: genes predicted for the term from their co-expression with genes already linked to it

Genes (127):
tbx16l, fgf3, smo, cdx4, ruvbl2, ybx1, her8a, pcna, pip5k1aa, id1, hdac1, apela, hspb1, nop10, fzd7a, arf1, ddx39ab, lamb1a, etv4, tdgf1, kri1, ripply1, fgf8a, dld, sfrp1a,
fgfr1a, slc16a1b, vangl2, wnt8a, smarca4a, selenon, ddx27, ror2, alcamb, sall4, utp25, sae1, chrd, sox11b, has2, polr1d, nog1, ccnd1, bmp2b, hoxb1a, dpy30, sox19a, selenoh, her7, cdkn1ca,
lft2, ism1, sp5l, msgn1, lama1, foxc1a, akap12b, snai1a, snu13b, sec31a, cers2b, cyp26a1, tbxta, crabp2b, prickle1a, irx7, vox, fgf4, gata6, wnt3a, efnb2b, dhx16, wnt5b, esco2, ncaph,
rax, krt8, ssrp1a, znfl1, rap1aa, nolc1, her1, pou5f3, tp53, dkc1, olig4, nucleolin, meox1, ewsr1a, foxi1, hes3, actl6a, panx1a, sox32, yap1, greb1, gar1, metap2b, rarab, stm,
gata5, dlx3b, gpc4, amotl2a, wnt11, elavl1a, fbl, lft1, nom1, pes1, nkx2.7, myf5, cdx1a, foxa3, hes6, ctcf, dvl2, wls, wee1, cenpw, vrtn, mespba, gsc, gspt1l, dhfr,
slc43a1a, igf2bp1
